Gene list: SNU-1105
Species: Homo sapiens
Database: Enrichr library DepMap CRISPR GeneDependency CellLines 2023
Set type: genes whose CRISPR knockout reduces the fitness of a cancer cell line
Resource: https://depmap.org/

Genes (294):
ABHD17A, ADAT3, AKAP8L, AKIRIN1, AKR1B15, ANKRD52, ANP32E, ARHGAP27, ARHGAP9, ARID1A, ARID2, ARMC5, ARPC2, ARPC5, ASCC3, ATAD2, ATP5MG, ATP7A, B3GAT3, BARD1, BCAN, BCDIN3D, BIRC6, BLTP2, BRAT1,
BRCA1, C11orf68, C17orf58, C19orf25, C3orf38, CAMLG, CATSPER1, CCDC74B, CCND3, CD2BP2, CDC50B, CDK6, CDS2, CENPB, CENPF, CEPT1, CITED4, CKS2, CNIH1, CNOT9, COG2, COG4, COG6, COG7, COMMD8,
COX5B, CPD, CSH2, CTDNEP1, CXCL2, CYP27B1, DDN, DDX19A, DNAJB12, DNLZ, DROSHA, DUXA, E2F1, EEFSEC, EFNA3, EIF3L, EIF4E2, ELMO2, ELOVL1, ENDOG, EP300, EPC2, EXOC7, EXOC8, EXT1,
EXT2, EXTL2, FAF2, FAM229A, FAM50A, FAM89B, FANCM, FERMT2, FGFR1, FGFR1OP2, FOSL1, GABARAP, GATAD2A, GET1, GET4, GGCX, GOLGA6B, GOLGA8R, GSTM4, H1-8, H2AC21, H2AC25, H2AC7, H2BC26, H3-3B,
H3C4, H4C3, HAPLN2, HCFC1R1, HJV, HNRNPA0, HNRNPA1L2, HNRNPR, HOXB9, HSF1, ILK, INTS15, ISYNA1, ITGAV, ITGB5, JMJD6, JUN, KATNB1, KCTD10, KDM8, KIF18B, KLF16, KMT2B, LAGE3, LARP6,
LEMD3, LHX4, LLPH, LMNA, LMNB1, LSM12, LSM14A, LST1, LTB4R, LUC7L2, MACROH2A1, MAEA, MALL, MAP3K11, MAPK15, MARCHF9, MARK2, MBTPS2, MCMBP, METTL1, METTL25, MIB1, MIOS, MOGS, MRPL16,
MRPL17, MRPL19, MSN, MTMR4, MTRF1L, MYO1H, NCKAP1, NCOA6, NDUFAF3, NDUFV1, NFATC2IP, NFE2L2, NFE2L3, NME2, NPB, NSMCE1, NSMCE4A, NUDT16L1, NUDT17, NUP35, OLFML3, OR4F6, OR7G2, P3H1, PAPSS1,
PARL, PDCD5, PDCL, PDK2, PDS5A, PFDN4, PHF23, PKN2, POT1, PPIAL4G, PRAMEF18, PRDM10, PRDX1, PRKAR1A, PRKRIP1, PRRC2A, PSMG1, PSRC1, PSTK, PTK2, PTTG1, RAB10, RAB11A, RAB6A, RABL2A,
RAC3, RANBP3, RASA4, RBM10, REEP1, RELA, REST, REV3L, RICTOR, RIF1, RIT1, RMND5A, RNH1, RPE65, RPP25L, RPRD1B, RSAD1, RUNX2, SAFB2, SCAF11, SCGB2A1, SCNM1, SDF2L1, SEPSECS, SERF2,
SETD5, SFTA2, SLC35B2, SLC39A9, SLC3A2, SLF2, SLFNL1, SMIM7, SNAI2, SNAP29, SNRNP48, SNRPN, SOS1, SOWAHC, SPATS1, ST6GALNAC1, STAG1, STN1, STOX1, STRIP1, SURF4, SVBP, TAF1D, TBL1XR1, TCERG1,
TCF7, TDG, THAP5, THOC6, TIPARP, TLN1, TMEM165, TMX2, TNPO1, TOR2A, TRAF6, TRAF7, TRAPPC2L, TSC22D2, TSEN34, TSFM, TTC19, TUBB4A, TXNRD1, UBA5, UBE2G2, UBE2H, UCN, UFL1, UFM1,
UNC50, UQCR11, USE1, VCF2, VCL, VMA21, VPS52, VPS53, VPS54, VTI1B, WAC, WDR26, YAP1, YEATS2, ZFP36L1, ZMYND8, ZNF593, ZNF687, ZRANB2
